Cell type: Trophoblast cell, Decidua
Species: Homo sapiens
Database: CellMarker 2.0
Cell Ontology: CL:0000351
Papers: The localization and distribution of corticotropin-releasing hormone in the human placenta and fetal membranes throughout gestation. The Journal of clinical endocrinology and metabolism 1991 (PMID 2022703)
Tissue: Decidua
Condition: normal

Marker genes (1):
- Cytokeratin: experiment (PMID 2022703)
